Organism: Homo sapiens
Source: Enrichr library DepMap CRISPR GeneDependency CellLines 2023
Set type: genes whose CRISPR knockout reduces the fitness of a cancer cell line
Resource: https://depmap.org/

Genes (709):
MINDY1, TRMT10C, ATXN10, CTSK, CDS2, RRAGC, GFM2, H4C4, RCE1, RPL23A, MMGT1, GCLC, LAMTOR1, PSTK, HCCS, SPRR2F, WDR48, RNASEK, SLC25A51, AP2A1, UQCC3, ANKRD22, MRM3, TKT, COASY,
SYCP1, UAP1, DDX50, MRPL54, CHUK, MRPS33, INTS10, FRG1, KHDC4, MRPL51, MRPL48, CA5A, TMOD4, TWF1, GDI2, ATP2B1, KMT2D, RBM5, TXNDC9, C1orf56, SREBF1, IQCB1, MTRF1L, TOMM70, BARD1,
MRPL50, FANCC, MRPL17, IQCC, CASC3, NSUN4, HDAC1, FAR2, WDR4, SAFB, SLC25A40, MRPL16, TUBE1, ACACA, MRM2, UBE2J2, PPCS, COMMD3, IREB2, LAGE3, SPNS1, RNF212B, MIX23, ORC3, TRIM61,
MRPL28, VMA21, RNASEH2C, TMEM147, CD81, NMNAT1, PTBP1, ARID1A, NFE2L3, YME1L1, BTAF1, GOSR1, SUMO2, CDK6, ITSN2, TPK1, MRPL19, SDHB, FAM50A, RAD50, HORMAD1, UMPS, RPP25L, IMPDH2, ALG8,
GSS, RAB14, PCYT2, ARHGAP11A, PALB2, CDIN1, C1QBP, PAX5, EIF4E3, ZFP69, MRPS27, ARF6, CAND1, NAMPT, GP1BB, SLX4, SUCLA2, STRIP1, MRPS18C, AARS2, DNLZ, TADA1, SLC25A38, UROS, PCDHA4,
SV2A, MAPT, SCLY, DMRTC2, TADA3, SLC7A11, OLA1, METTL23, REV1, PPA2, PPP6C, AGPAT1, FH, COA5, SLC38A1, HNRNPD, CBX1, DDA1, FBXO7, GMNN, CD27, ZFP36L1, TK1, MRPS17, SPRR1B,
FIBP, MRE11, RBSN, VPS29, CRIPT, CHST11, COX10, PBX2, DARS2, PFDN4, AZGP1, CAMLG, KIAA1143, MRPL9, LTF, HTRA2, TSFM, TBL1XR1, FLCN, TACC3, SUCLG1, VPS16, CBFB, TWNK, MUS81,
INTS4, APC, MRPL14, NUP35, NCOR1, CYB561A3, CLDN6, METTL1, ENSA, HBS1L, DAZAP1, PRKCSH, TMEM97, CNOT4, RFWD3, EIF3K, ABHD17A, AKT2, DCAF6, IBA57, PHF23, CHD8, WASHC5, ADSS2, SYNCRIP,
STXBP3, SLC7A1, TAF6L, CSF3, LRP8, DHODH, TADA2B, EMC1, MRPS28, BAP1, KIDINS220, MED15, HACD3, HNRNPA2B1, GCLM, KRTAP21-1, LCE2C, IPPK, SLF1, PRDM10, AASDHPPT, PPP2R2A, CCDC22, MRPS30, ELOA,
MRPL20, MPHOSPH6, SERINC4, YTHDF2, MEIG1, GANAB, CLTA, MTCH2, CHCHD3, MIMS1, TRMT6, RHOA, MTG1, FOCAD, THRAP3, GATB, DAXX, SMARCD1, FARS2, ZBTB7A, MICOS10, SKIC3, FPGS, HDAC7, LIPT2,
SSX3, RFK, KDSR, RAB10, CENPP, WAC, HSPA14, PDPR, SLC3A2, PTCD1, TUBD1, TTBK1, KCNA10, ERAL1, RTRAF, MBTPS2, MIIP, VPS54, VPS45, NFYA, EXOC8, TGIF2, DOLPP1, MRPS35, SETD1B,
FANCA, RICTOR, ARHGAP19, FGFR1OP2, RNF11, SYK, DDX43, ZNF143, MRPL23, FLII, STK11, HAX1, ANKH, GRSF1, STN1, MLX, ASCC3, LPCAT3, NDUFAF7, NR2C2AP, MRPL12, MCAT, EDC4, RPS10, GRAP,
TMX2, POLG2, FIGNL1, STX4, EED, MRPS6, ATF6, RBM18, ISYNA1, TRMT61A, SEC62, STARD9, PPM1D, FAM25A, COMMD5, MBNL1, DCPS, COQ5, RPSA, WDR70, LYPLA2, BCL6, EMC2, FAF2, IKZF3,
CD19, FANCL, DPH1, PIK3CD, RPL7L1, FCGR1A, MRPS9, MRPL2, TMEM41B, MGAT1, MRPS25, RANBP1, TEFM, ANP32E, AMBRA1, WARS2, MRPL40, EXOC7, DERL1, SEPSECS, DROSHA, HNRNPDL, MPEG1, DHX35, SDHA,
CCDC32, REXO2, GEN1, YJEFN3, RELB, PRUNE1, NDRG3, LCAT, RBM15, MRPL44, SLC25A1, COMMD10, NCDN, SEPHS2, COX6C, ERCC4, POU2AF1, MRPL3, CARM1, NSMCE2, SKIC2, CERS2, SUPT7L, ADAT3, TSEN34,
CYC1, IDH3A, LCN1, CLPB, UBE3D, TAF3, SWAP70, RCOR1, ELF2, KCNQ5, ZNF658, GCSH, CNEP1R1, TSLIG3B, PARS2, VEZT, CIRSR, SLC25A26, WDR76, RAB34, DLST, UBE2K, EFR3A, FANCB, WDR36,
FCGR2B, EMC4, NDUFA13, SSX5, DPM2, CIP2A, EP300, KRTAP19-6, SNRPA, RNASEH2B, PDS5A, DAP, DPY30, SRPK1, BRCA1, COA3, SCG5, RHOT1, DSCC1, GART, SSBP1, SMS, RANBP3, ALG5, FDX1,
NSMCE1, PRORP, ZNHIT1, MDM4, HNRNPH3, SLC52A2, GPATCH1, ZNF236, PACS1, CHM, UBE2T, DNAJC2, METTL5, COMMD8, TRUB2, KGD4, RNASEH2A, TMEM68, CMTM6, NDUFB6, GPAT4, PMM2, COX4I1, TAX1BP3, SPCS1,
AIFM2, GLS, HLA-DMA, LIPT1, CHTF8, LIAS, SLC4A7, SLC16A1, SUZ12, PSMG1, VPS52, CYB5B, CELF1, NSMCE4A, XAGE3, SH3GL1, CIART, GTSE1, PDE11A, NAA35, NPM1, GET4, ATIC, RRN3, GATAD2A,
CD79A, PPEF2, RPIA, ATF6B, G6PD, ORC2, TAF13, IKBKB, SETDB1, PRDX6, MBTD1, DDIAS, SKAP2, LCE1F, CMTR2, ZFR, HIKESHI, IKBKG, LARS2, GOLPH3L, ME2, HEMK2, NXT1, SLC7A5, CTDNEP1,
CEPT1, ELOVL1, RBM7, PPOX, EEF1A1, VPS4A, CIT, MRPS7, TEDC1, CAD, LEO1, PRRT2, COX5B, CTBP1, RPL21, MRPS26, TNFRSF8, MCMBP, RPL35A, ATG3, BRIP1, MATR3, MRPL24, LDLRAP1, PFAS,
CORO6, PGM3, BCS1L, SAP130, TAF5L, MRPL58, ADAT2, ZNF217, BORCS8, FOXO1, SRM, CWC25, PNKP, GATC, FANCD2, RPL36A, KLF16, ARNT, ZWILCH, SNRPD3, FANCI, JMJD6, ADIPOR2, GLRX5, UBE2Q1,
HENMT1, USP12, TAF1D, LMOD1, CALCOCO1, LAMTOR4, MPDU1, WASHC3, XRCC1, MRPL18, TEDC2, LSM12, BRD2, GPSM3, CWF19L1, ENTPD7, COIL, AUP1, RAB35, TBC1D31, APEX2, THRA, ERCC1, HTT, LYSMD1,
TPRKB, PTMS, NME2, ADAM11, FANCE, FIRRM, MECR, SRRD, VPS50, TIMM50, GAPVD1, EEFSEC, SLC29A2, RPUSD4, CPOX, HARS2, DIS3L, DICER1, HSD17B10, UNC45A, MRPL47, OAZ1, AK2, PICALM, DLD,
CXCL2, NDUFB1, TUFM, ELOF1, TIPRL, BLNK, FANCF, CHKA, DOLK, RARS2, SRSF5, RPL22L1, EXOC6, FIS1, RTTN, SLC10A7, MEF2B, PDCD5, EZH2, MRPS31, PIK3R1, SINHCAF, SLC20A1, MRPL52, PMVK,
TM6SF2, RCC1L, EPS15L1, KEAP1, MED24, PNISR, ATF7, MIOS, RPL13A, EIF3L, SEBOX, LIG1, CS, PRPF39, ELAVL1, GADD45GIP1, PIN4, FAM181A, EBF1, MRPL1, POLR1D, XPR1, AVEN, QRSL1, LRIF1,
CD79B, ADAMTSL4, XRCC2, RBM12, HUS1, TCF3, WBP4, MPPE1, OXSM, MRPL30, REV3L, TMX1, KIF14, IMMT, NONO, RPRD2, SREBF2, UGDH, ACSL4, NGRN, SHOC2, MRPS18B, TEN1, TXNRD1, RPS2,
SUPT20H, TFB1M, SPRING1, TTC7A, SDHAF2, MDM2, UTP14A, MRPL13, MRPL11, NARS2, HMGN4, ETNK1, UGP2, CCND3, MTHFD1, UBE2G2, RPL6, NFKB2, TRNAU1AP, LIN54, HSD17B12, REXO1, RPL15, AAGAB, KHDRBS1,
DDX28, UQCRB, NFU1, ATP5MG, FAAP100, MTF1, PQBP1, ZNF281, GNPNAT1

Set: SU-DHL-5
